microRNA set: NAA60
Species: Homo sapiens
Database: miEAA, NPInter precursor

microRNAs (4):
- hsa-mir-107
- hsa-mir-137
- hsa-mir-24-1
- hsa-mir-421
